mmu-miR-1905
Mus musculus, Enrichr library TargetScan microRNA 2017

Set type: predicted targets of a microRNA
Resource: http://www.targetscan.org/

Genes (1599):
Fnbp1l, Efhc1, Jam3, Rbsn, CASC10, Lgi2, Maff, Tmub1, Gucy2c, Wbp2nl, Fam135a, Usp45, Adam11, Ndufaf4, Scrn1, Mme, Rexo4, Fam222b, Rhobtb2, Slitrk4, Arpp19, Ywhab, Elovl5, Dgki, Nsd2,
Kcng3, Alcam, Cdk18, Sec22c, Cox7a2l, Ntrk3, Zfp212, Picalm, Orai2, Bclaf3, Pacs2, Mtmr6, Apbb2, Foxj2, Mmp13, Slc25a15, Casz1, C17ORF100, Matcap1, Polr3g, Rhbdf2, Tspan4, Cct2, ZNF408, Fbxo40,
C10ORF105, Pgm3, Shisal1, Ikzf2, Asb9, Lurap1l, Cntrl, Map7d3, Slc12a4, Chtf8, Ints13, Slc38a12, Clec3a, Uty, Myog, Ppp1r12b, Thbs1, Ly75, Calml4, Dennd4a, E2f7, Cltc, Hbs1l, Zkscan6, Igf2bp3,
Gdap2, Brwd3, Erap1, Slc9a5, Myef2, Slc1a1, Zmat2, Pcdhgc5, Fam13b, Mstn, Gpr26, Kpna4, Hycc1, Zbtb14, Ago1, Cnn1, Taok1, Arhgap19, Plekhf2, Shkbp1, Fam91a1, Caln1, Fads6, Fgf9, Gmnc,
Asgr1, Zfr, Naa50, Nhlrc1, Prickle1, Mchr1, Cand1, Atxn7l1, Aff3, Dgkg, Tmod2, Dok3, Ank3, Kera, Hunk, Pdk1, Nkd1, Vipr1, Zxdc, Pla2g12a, C1ORF21, Atxn7l3, Alpk3, Pcdhga1, Vti1a,
Nudt16l1, Eri1, Il11, Ttc9, Shisa9, Mafg, Gabrg2, Arhgap31, Umps, Mettl1, Gnrhr, Tprg1, Lrrc8e, Psen1, Cln6, C15ORF41, Mtg2, Il17rd, Gmds, Kcne3, Ggt7, Mtus2, Klf14, Dusp16, Litaf,
Ikbkb, Anapc16, Myrf, Fam149b, Lmbr1, Zmym2, Lin9, Pea15a, Unc79, Cfl2, Ckap4, Kcnj16, Eral1, C9ORF139, Qki, Sub1, Pfkfb4, Dgcr2, Hlf, Zbtb34, Ero1a, Sema5a, Mtmr12, Frem2, Ppip5k2,
Cep85l, Bcas1, Fam161b, Fmnl3, Mettl16, Lrpap1, Tnfsfm13, Entpd3, Fxn, Tmem47, L2hgdh, Fam110b, Mafb, Cert1, Rdx, Arf4, Ccnl2, Zranb1, Pcdhga10, Dlg2, Scamp1, Boll, Rgs6, Bcat1, Gabrp,
PLAC4, Mtmr9, Rhbdl3, Neurod2, Ehd1, Entrep2, Acvr2b, Prkcd, Jag1, Samd8, Nphp1, Zfp148, Cgn, Ascc3, Klf9, Dnm1l, Ammecr1l, Pgr, Cdadc1, Zfp82, Zbtb40, Epb41l4b, Kcnmb2, Tmf1, Clcn7,
Suds3, Gnb5, Fam107a, Il6st, Tpd52, Adora3, Rps6kc1, Lrp10, Ssx2ip, Ppard, Smc6, Acot11, Peg10, Kpna1, Bak1, Fam110a, Zhx1, Smg5, Il20rb, Chm, Vps26a, Chic1, Kcna6, E2f6, Copa,
ZNF862, Fkbp5, Dusp4, Ldlrad4, Pou2f1, Gdap1, C9ORF47, Cog7, Atp1b1, Plekhh2, Mctp2, Man2a2, Apold1, Cdk16, Bace1, Rigi, Ccser1, Gpx3, Spag9, Elfn2, Acvr2a, Mier3, Snap29, Map9, Aanat,
Pcdhga4, Dapk1, ZNF324B, Sat1, Rbm18, Septin3, Abcg4, Mroh9, Ube3a, Secisbp2l, Pde11a, Arhgef3, Itga6, Klf11, Cd274, Mysm1, Zbtb21, Cops7b, Fam168b, Nol9, Cfap97, Naa16, Mmd, Slfn5, Serpina5,
Sufu, Ccny, Grk3, Dlgap2, Insyn2a, Brd3, CCNI2, Nasp, Mn1, Pcdhga5, Garem2, Smarca5, Gins4, Naif1, Dip2a, Arl5a, Csgalnact1, Zfp12, Cxcl13, Il21r, Bace2, Zc3h3, Rap1gds1, Sox7, Brd4,
Mgat5b, Cldn10, Mthfr, Nr2c2, Gjc1, Drd2, Slc34a1, Mtss2, Disc1, Bhlhe22, Phf14, Pcdhga12, Spata16, Tmbim6, Slc2a10, Vps26c, Cenpo, C5ORF63, C5ORF51, Ino80d, Rhbdd2, Dpysl5, Phf21b, Pcdhgb1, Wdr25,
Sec22a, Eml1, Lhfpl1, Pcsk7, Faim2, Ezh1, Rab18, Kdm5c, Arb2a, Med29, Stx1b, Tdp2, Tmem43, Dkk3, Smim24, Rgs5, Tbc1d19, Sesn1, Wdr5, Sf3b3, Kcmf1, Prlr, Dync1li1, Abhd17c, Traf6,
Socs4, Dhx40, S100pbp, Ptgs1, Rps6ka5, Gxylt1, Cyyr1, Kif1b, Slc13a5, Phc3, Prr3, Pirt, Ptcd3, Lcp1, Slc39a9, Jak1, Ddx3y, Wt1, Pik3r5, Tyw5, Mtmr4, Pag1, Pappa, Enpp6, Lpp, Frmd4b,
Dgat1, Ankrd23, Vapb, Vsir, Cdc37l1, Ankle2, Arid5b, Snn, Plin2, Tmem139, Ubxn4, Plpp6, Ehbp1, Pbxip1, Mcl1, Clp1, Dsc1, Rcan1, Gadd45a, Epb41l2, Cptp, Htr1f, Cers6, Pgbd1, Celsr1, Tbc1d12,
Asap2, Zfand5, Ccnj, Etv6, Alx4, Zc3h6, TMEM257, Lzts3, Daam1, Col17a1, Tmtc3, Gga3, Tenm1, Zbbx, Thsd7a, Sfxn1, Lypla1, Sgms2, C2ORF73, Sntb1, Raver2, Eif4ebp2, Hdac9, Otud3, Nme6,
Ambra1, Fibp, Mbnl3, Retreg1, Mtmr3, N4bp2l2, Gorab, Stimate, C2cd4a, Disp3, Afg1l, Trim13, Fgf14, Kcnk13, Mmp9, Abcc4, Cnn3, Fras1, Slc18a2, Calcr, Cldn16, Acp1, Etf1, Inpp4a, Jaml,
Tfcp2l1, Rnf185, Hepacam, DAZ2, Peli2, Dnajc5, Ppp1r3b, Luzp1, Nfkbie, Slc22a15, Ccdc50, Col10a1, Il6ra, Kbtbd12, Apbb1, Strbp, Ric3, Spata2, Pdk2, Scml4, Elmod1, Adam10, Rimklb, Fbxo32, S100a10,
Chtop, Ect2l, Cbx1, Lratd1, Yeats4, Ajuba, Adipor2, Cox10, Spata18, Etnk1, Ocrl, Spire1, Rpl14, Tnip2, Nfe2l3, Csrnp3, P4ha1, Ky, Mpp2, Vps13a, Phlda1, Nkain2, Fam180a, Sco1, Nrk,
Bcap29, Faxc, Zdhhc15, DAZ1, Tspan7, Gpr17, Cggbp1, Rere, Ptcd2, Prok2, Cep350, Zfp652, Fam3a, Pdcd6, Coq4, Adcy9, Atxn7l3b, Vps37b, Pcdhgb7, Kidins220, Npm1, Piezo2, Gpr183, Xiap, Fstl1,
Heyl, Perp, C2ORF68, Tbx19, Metrnl, Cog5, Atoh7, Ube2a, Atad2, Cpne5, Ubxn10, Chfr, Shc4, Rmnd5a, Zdhhc3, Serpine1, Marchf5, C6ORF132, Gng2, Adcy5, CNTNAP3B, Nhlh2, Pik3c2b, Tmem245, Klc3,
Sack1e, Sptlc2, Dkk2, Zcrb1, Homez, Klhl30, Frk, Ubn2, AQP10, Kif24, U2surp, Hspg2, Zfp609, Rgl2, Pcdhga3, Polr2j, Ptgr2, Mterf4, Sost, Ahcyl2, Tln2, Golga3, Slc39a10, Nrip2, Atp1b3,
Slc38a10, Ldoc1, C2ORF71, Wwc1, Slc44a2, Tmem263, Nfx1, Atp2b4, Kbtbd8, Gldn, Ctsd, Slc20a2, Ssr1, Gpr173, Gfap, Gpc6, Gm2a, Pi4k2a, Ammecr1, Csnk1g3, Dhdds, DAZ4, Kcnq3, Lrrc20, Lamp2,
Dennd2b, Zyg11a, Erbb4, Mitf, Pabir2, Sh3pxd2a, St8sia4, Fam169a, Tmem151b, Ccdc71, Pik3cd, B3gnt5, Zfp518b, Dot1l, Hdac2, Ptbp3, Slc17a4, Lss, Nf2, Ighmbp2, Kcna3, Ppm1k, Mcmbp, Pigh, Gstcd,
Il1r1, Trim66, Sfmbt2, Rgs3, Zbtb39, Pcdhgb5, Efcab5, Zpld1, P3h2, Atrx, Smad2, Ptprt, Plekha2, Zfp512b, Plcxd2, Cry2, Spryd4, Vegfc, Megf10, Xkr6, Asph, Gc, Sptbn1, Elmo2, Pacs1,
Dbn1, Zfp641, Mark2, Sdr42e1, Ppp6r3, Ric1, Poldip2, Ptbp2, Map2k4, Phf21a, Fzd3, Hivep2, Tmem140, Mical3, Kcnc4, Ppargc1b, Kcnk10, Lrrtm3, Mrps25, Bag5, Mapk10, Slamf9, Plxna2, Sdc1, C5ORF24,
Rflnb, Zfp346, Crnkl1, Prrx1, Gabrb3, Chid1, Arfgef1, Nanos1, Nit1, Hic1, Pmp2, ISY1-RAB43, Ccdc15, Tns1, Gpr63, Slk, Abca4, Ctdsp2, Chl1, Tnni1, Nhlh1, Recql5, Foxa3, Parva, Dnm3,
Rps6kb1, Sh3d19, Zfx, Gpsm2, Zcchc17, Npas3, Olfml2a, Trim44, Ube2l6, Mphosph9, Pfkfb3, Zfp37, Iho1, C11ORF87, Chd7, Shroom4, Pwwp3b, C6ORF120, Sar1b, Cps1, Cbln1, Dnaja4, Armc8, Kcnab1, Nkx3-1,
ZNF780B, Marveld1, Styx, Tmie, Szrd1, Chst1, Scai, Slc25a16, Ppp2r5c, Arf1, Ift57, Meox1, Nek7, Xpr1, Tmx1, Col7a1, Ttc9b, Ipcef1, Dtymk, Zmym4, Trim67, Cept1, Setd3, Dyrk1a, Prdm2,
Jade3, Otp, Plekhm2, Xrn1, Mbp, Mrps33, Lep, Gpatch8, Prkcb, Ppm1g, Cabp7, Ndrg1, Mkln1, Rapgef5, Lpcat3, Hycc2, Nrep, C1ORF198, Cacna1i, Kmt2d, Ash1l, Cd36, Heatr5a, Akap6, Selenoi,
Idua, Kcnh1, Crebrf, Ypel1, Cmtm6, Sox9, Fcho2, Wdr1, Syap1, Slc67a2, Nfe2l1, S100b, Snapc2, Nr3c1, Tgfbr1, Rab10, Klhl3, Fgf1, ZNF180, Yaf2, Tbc1d24, Gucy1b1, Sanbr, Nr2e3, Dnal4,
Lsm12, Epha10, Gpr137c, Fbrs, Tbc1d22a, Ssh2, Cpeb2, Cadm2, L3mbtl3, Ikzf1, Abcb10, Bmf, Rcc1, Tmem236, Hnrnpl, Ei24, Wscd1, Nras, Birc6, Timp2, Ltbp1, Rras2, Naa25, Cbx6, Cldn22,
Mip, Efnb3, P4hb, Adnp, Gpr85, Gsta3, Lmcd1, Fgfr3, Wdr36, Rest, Tyw2, Znrf1, Lonrf2, Hoxb5, Hmga1, Atxn7, Kcnj11, Ccnt2, Snx18, C21ORF62, Ripk1, Pax7, Dcp2, Lclat1, Eya4,
Bdh1, ROPN1B, Btrc, Chst11, Ndst3, Steap3, Mreg, C22ORF46, Fpgt, Galnt15, Sh2d5, Nxpe3, Cops2, Eri2, Zmiz1, Dcaf11, Cnot6l, Tmcc2, Trim2, Klhl12, Ptpn3, Mefv, Srd5a2, Pcdhga11, Yod1,
Ldb2, Procr, Stbd1, Aqp4, CES3, Osbpl6, Vopp1, Frs2, Pcdhga2, Aagab, Ptgr3, Prdx5, Adgrg2, Smad3, Slc7a14, Stk16, Aunip, Acvr1c, Lpgat1, Hs3st2, Fam199x, Camkk2, Cd4, Snap23, Ap3d1,
Lamc3, Slc35f6, Rsad1, Necab2, Eny2, Efnb2, Antxr2, Cxcr5, Grik2, Mxd4, Mprip, Hmox2, Nav1, Cnr1, Grin3a, Epb41l4a, Nup153, Cyb561d2, Rnmt, Nsmaf, C16ORF71, Eaf1, Gpr171, Ark2c, Rab20,
Tpcn1, Acvr1, Atp6v1a, Arl4c, Ptpn14, Dapp1, Rnf217, Zfp704, Sars1, Cds1, Bbx, Fsd1l, Slc10a1, Yap1, Snx9, Tnfrsf19, Slc7a11, PCDH11Y, St8sia1, Maob, Psma6, Itsn2, Pcdhgc4, Pcdhga9, C2ORF54,
Syvn1, Cd8a, Syt15, HLA-DOA, Ccer1, Zfyve1, Cmtr1, Dhrs9, Rps15, Alg10, Psmf1, Ppp2r2c, Sh3pxd2b, Lrrk1, Ankrd26, Tmem168, Inhba, Get4, Dcun1d5, Ablim2, Wdr26, Dok4, Wwc2, Fzd7, Wdr7,
Peli3, Bloc1s5, ZNF275, Csde1, Gdf6, Sirt5, Pdxdc1, Hdac4, Rbfox1, Atg14, Mfap3l, Ropn1, Col4a4, Bckdhb, Ppp1r9a, St8sia3, Patj, Map7d1, Gja5, Slc25a29, B3galnt1, Unc119b, Strn, Aff2, Ints1,
Trim3, Adarb1, Pfkfb2, Pcyt1b, Nmnat2, Dach1, Ube2w, Srprb, TDRD10, C1galt1, Slc25a43, Hook3, Pimreg, Mmrn2, Smoc1, Enox2, Clmn, Fat3, C1ORF94, Tsku, Mrpl35, Pid1, Morc3, Dclk1, Rngtt,
Ca12, Tmem132d, Sec14l1, Cd44, C16ORF82, Wfdc9, Syncrip, Ucp3, Ipo9, Cybrd1, Ppef2, Btla, Slc1a2, F11, Nfatc2, Palm3, Fech, Med9, Cnksr2, Dynlt5, Dido1, Hace1, Ralgps2, Adam12, Pdk3,
Fam171b, Zbtb41, Chrnb2, Gprin1, Zbtb42, Tnrc6c, Epb41, Kif21a, Ppp2cb, Cep85, Nat2, Gja1, Ttll3, Wscd2, Arsb, Ifnb1, Pcdhga8, Ptchd1, Ccng2, ZNF324, Unc13b, Klb, Cdc42se2, Slc24a3, Usf3,
Ier2, Tnpo1, Vwa3a, Ptk2, Pcdhga7, Mapda, Zmpste24, Xpo6, Kdm2a, Vps37a, Tmem164, Arhgap32, Cntnap3, Sort1, Unc13a, Rab27b, Dnajb12, Inhbb, Tubb4a, Mapk4, Dazap1, Katnal1, Prkch, Sult4a1, Dnah5,
Atp5if1, Fam13a, Tmed10, Unc5cl, Med14, Treml4, Slc5a12, Mars2, Abcf3, Lrrtm2, Cmklr1, Fchsd2, Dazl, Gfpt1, Cenpq, Lin52, Adcy1, Ormdl1, Epm2aip1, Limk2, Kat2b, Pm20d2, St6gal2, Erbb2, Atp8a1,
Samd12, Kazn, Ahr, Mmaa, Snrpa1, Tusc2, Nav2, Sdc2, Zfp14, Mrtfb, Cep76, Tada1, Ufm1, Tab3, Aldh4a1, Ahctf1, Zeb2, Jade1, Ank2, Kdelr3, Zbtb47, Lrp8, Atp8b2, Fam193b, Pkdcc,
Adgrg6, Clpb, Mettl21c, Masp1, Prrg1, Sox14, Thap6, Swap70, Ireb2, Syngr2, Dmxl1, Rnf135, Clic4, Pde1b, Senp1, Mtmr14, Exog, Aasdhppt, Tlr7, Ncbp1, Erbin, Slc27a1, Pigk, Ube2j1, Gpr61,
Ap2b1, Ccdc30, Notch2, Spn, Dgkq, Pou4f2, Zkscan1, Stradb, Cramp1, Gopc, Gdap1l1, Nfatc1, Capza1, Pax6, Wars2, Dele1, Tspear, Csnk1g2, Rps6kl1, Tbl2, Hipk2, Zic4, Srgap3, Tle3, Mvb12b,
Nfia, Dlgap1, Tspan14, Ckap2l, Dnajc5g, Zmynd11, Glce, Slc15a2, Cnot6, MCF2L2, Igdcc4, Cbfa2t2, Osbpl8, Ttc33, Pax1, Crispld2, M6pr, Atp5mf, Glra2, FRMD1, Trmt11, Cast, Suz12, Actr2, Atp6v1e1,
Uhmk1, E2f3, Pdk4, Creg2, Acer3, C10ORF10, Nudcd3, Lrtm2, Map3k7cl, Rtp1, Usp37, Sh3tc2, Mcoln2, Ubap2, Dnajc21, Ppa1, Hectd3, Paqr3, Jun, Sepsecs, Rtl5, Tgfb1, Fbxw11, Cracr2b, Gsk3b,
Mrpl47, Specc1l, Egln2, Med22, Birc2, Meis1, Spry3, Ssh3, Tlcd5, Ube2j2, Rad18, Tmem86a, Mep1a, PCDHGB3, Eif4b, Atxn1, Aph1a, Nxph1, Ifrd1, Sik2, Ier5, Vma21, C20ORF27, Spty2d1, Heatr1,
Tsc22d3, Kcnq5, Slc7a6os, ZNF3, Rrp15, Pcdhga6, Mr1, ARPC4-TTLL3, Pcdhgb6, Dip2c, Akr1d1, Pptc7, Htr5a, Zfp516, Rtl9, Pcdhgc3, Zfp318, Stxbp5, Cideb, Ust, Wnk3, Tmem41b, Has3, Riox2, Slc26a1,
C8ORF46, Ptges3, Tead1, Pcdhgb4, Lamb3, Pclo, Cplx2, Glud1, Sox8, Lpcat2, Psip1, Neurog2, Pip5k1a, Ppp2ca, Atp11a, Ccn2, Papolg, Slc12a8, Pkdrej, Kdm6a, Pik3ip1, Dnajc30, Tmem45b, Slc26a10, Cd99l2,
Cadm1, Arel1, Adamts6, Rab43, Ptprj, C2ORF72, Usp46, Pdzd2, Cdk6, Zfp62, Ermn, Gpi1, Frmd4a, Ada, Macrod2, Cbll1, Prg4, Usp9x, Sema3g, Plekha6, Slc44a1, Pcdh19, Pbx1, Ankrd46, Plekha1,
Bcdin3d, Itgb8, Ptpmt1, Hcfc2, Ece1, Hacd4, Ttpal, Parp11, Kcna1, Eef1a1, Lrig2, Cd74, Rbm47, Syt6, Plk1, Ppl, Btaf1, Rfxap, Sox6, Arl8b, Ptprq, Sim1, Grsf1, Foxl1, Pbx3,
Pde3b, Rdh14, Rab35, Slc26a2, Slc7a5, Tmem182, Shc3, Slc23a1, Srxn1, Ube2r2, Pcdhgb2, DAZ3, Kcnh4, Synrg, Ints6, Cxcl14, Il10rb, Crtc1, Nod1, Gsg1l, Lrrc49, Ablim1, Veph1, Rab40c, Dusp10,
Bmpr1b, Flt1, Dlg3, Zfp462, Tnik, Scml1, Cdk5r1, Snx13, Adcy6, Tmem252, Arhgap26, Fbxl3, Dpp4, Pdik1l, Atg7, Cngb3, Zbtb38, Tmem19, Amph, Slc7a2, Arpc2, Fam107b, Tkfc, Hjv, Cacna1e,
Slc39a8, Gan, Amotl1, Gas1, Cbx3, Dock3, Atp6v0a2, Skida1, Ubash3b, D630045J12Rik, Abi2, Zfp654, Gpr83, Tnfaip1, Kctd8, Sgcd, Cdh8, Ube2e1, Mcc, Hvcn1, Tsga10, P3h4, Sptssa, Minar1, Tnfsf13,
Dclre1c, Lrrc40, Ptov1, Prnd, Adat1, Myo1b, Pcdh11x, Myocd, Nt5c2, Ctif, Etv5, Pkd1l2, Tshz3, Nptx1, Thrb, Trpv3, Wdtc1, Cdc42se1, Ncor1, Prune2, Nrcam, Tmed9, Ubqln4, Dr1, Tut4,
Gatad2b, Gpr161, Zbtb44, C1ORF105, Magt1, Dcun1d1, Nr2f2, Lhfpl2, Traf4, Tcf7l1, Clcn5, Ap3m1, Tbx5, Smad5, Pex3, Snx4, Mbl2, KIAA0930, Vamp2, Bdp1, Ttc14, Mesd, Nek9, Syt14, Taf5l,
Gria4, Mknk1, Kcnk2, Col6a6, Igf2bp2, Arih2, Hdx, Kctd6, KIAA1147, Fbxo48, Dcc, Thumpd3, Phf6, Sparc, Gpr12, Ak5, Col4a3, Ubxn7, Derl1, Sumo3, Kctd15, NOTCH2NL, Tram2, Caprin2, Rora,
Ints3, Mms22l, Lrrtm1, Tshz1, Dcdc2a, Casr, Bcl11b, Paox, Ankrd34c, Fgd2, Zcchc4, NT5C1B-RDH14, Tanc1, Zfp647, Mxra7, Cldn2, Cilk1, Phactr2, Rimkla, Cdc73, Klhdc10, Seh1l, A1cf, Igf1r, Map4,
Sdcbp, Usp13, Cd5, Kncn, Rbm25, Uqcc1, Sos1, Smcr8, Mark4, Tmx3, Hoxa1, Msl1, Cacna1c, Ascl1, Mertk, Rnd3, Ccnd1, Camk2d, Epha7, Hsd3b7, Rorc, Adgra1
